Set: Hemoglobin M Disease
Species: Homo sapiens
Database: Harmonizome dataset DisGeNET Gene-Disease Associations
Link: https://www.disgenet.org/browser/0/1/0/C3665425
Set type: disease
Association: gene-disease associations curated from genetic association studies
Measurement: genetic association by data aggregation from genome-wide association and other genetic association studies

Genes (7):
CYB5A, CYB5R3, DECR1, DLD, HBA1, HBA2, HBB
